Organism: Caenorhabditis elegans
Source: Gene Ontology annotations
Aspect: cellular component
Evidence codes: IBA biological aspect of ancestor; IEA electronic annotation

Genes annotated directly (2):
- eme-1 (Crossover junction endonuclease MUS81;ERCC4 domain-containing protein): part of, IBA; IEA
- mus-81 (Crossover junction endonuclease MUS81): part of, IBA; IEA

GO term: Holliday junction resolvase complex
An endodeoxyribonuclease complex that resolves the 4-way DNA intermediates of a Holliday junction into two separate duplex DNA molecules. Can be branch-migration associated.
Identifier: GO:0048476
Synonyms: resolvasome
Parent terms: is a endodeoxyribonuclease complex
